Organism: Homo sapiens
Source: miEAA, miRTarBase mature

microRNAs (23):
hsa-miR-1-3p hsa-miR-1207-5p hsa-miR-1225-3p hsa-miR-124-3p hsa-miR-133a-3p hsa-miR-133b hsa-miR-181d-3p hsa-miR-1909-3p hsa-miR-3179 hsa-miR-3191-3p hsa-miR-3943 hsa-miR-4313 hsa-miR-4655-5p hsa-miR-4763-3p hsa-miR-486-3p hsa-miR-6089 hsa-miR-6721-5p hsa-miR-6722-3p hsa-miR-6795-3p hsa-miR-6803-3p hsa-miR-6827-5p hsa-miR-6864-5p hsa-miR-7515

microRNA set: HCN2
